# Split hand foot deformity 1

Organism: Homo sapiens
Source: Enrichr library DisGeNET
Set type: genes associated with a disease
Resource: https://www.disgenet.org

Genes (43):
AR, BHLHA9, BRAF, CD163, CD1A, CD274, CD68, CDH3, CKAP4, DLX5, DLX6, ECD, EEC1, EGFR, EN1, FGFR1, GLI2, IFNA1, IFNA13, IGF2, INHBB, INSIG2, KRAS, LBX1, MAP2K1,
MAP3K20, MAP3K20-AS1, NRAS, QTRT1, RAF1, RPE65, S100A1, S100B, SEM1, SHFM2, SHFM3, SHFM5, SNX3, TP63, UGT8, USP14, UVRAG, ZHX2
